GO term: MSL complex
Organism: Sus scrofa
Source: Gene Ontology annotations
Aspect: cellular component
Evidence codes: IBA biological aspect of ancestor; IEA electronic annotation
A histone acetyltransferase complex that catalyzes the acetylation of a histone H4 lysine residue at position 16. In human, it contains the catalytic subunit MOF, and MSL1, MSL2 and MSL3.
Identifier: GO:0072487
Parent terms: is a H4 histone acetyltransferase complex

Genes annotated directly (4):
- KAT8 (lysine acetyltransferase 8): part of, IBA; IEA
- MSL3 (MSL complex subunit 3): part of, IEA
- MSL2 (MSL complex subunit 2): part of, IEA; IBA
- MSL1 (MSL complex subunit 1): part of, IEA
